# ATPase-coupled monoatomic cation transmembrane transporter activity

Organism: Danio rerio
Source: Gene Ontology annotations
Aspect: molecular function
Evidence codes: IEA electronic annotation

Enables the transfer of a solute or solutes from one side of a membrane to the other according to the reaction: ATP + H2O + cation(out) = ADP + phosphate + cation(in).

Genes annotated directly (2):
- atp13a3 (ATPase 13A3): enables, IEA
- atp7b (ATPase copper transporting beta): enables, IEA

Further genes annotated to more specific terms (28):
atp1a3a, atp2a1l, atp2a2a, atp2a2b, atp2a3, atp2b1a, atp2b1b, atp2b2, atp2b3a, atp2b3b, atp2c1, atp6v0a1a, atp6v0a1b, atp6v0a2a, atp6v0b, atp6v0ca, atp6v0d1, atp6v0e1, atp6v1ab, atp6v1c1a, atp6v1c1b, atp6v1c2, atp6v1e1a, atp6v1g1, atp6v1h,
si:ch73-173p19.2, si:dkey-28b4.8, tcirg1a

Identifier: GO:0019829
Synonyms: ATP-dependent cation transmembrane transporter activity; cation-transporting ATPase activity
Parent terms: is a monoatomic cation transmembrane transporter activity; is a active monoatomic ion transmembrane transporter activity; is a ATPase-coupled transmembrane transporter activity
Child terms with annotated genes: P-type calcium transporter activity (11); P-type potassium transmembrane transporter activity (1); proton-transporting ATPase activity, rotational mechanism (16); P-type monovalent copper transporter activity (1)
